Organism: Homo sapiens
Source: Enrichr library GTEx Tissues V8 2023
Set type: genes expressed above or below average in a tissue or tissue sample
Resource: https://gtexportal.org/home/

Up-regulated or higher (46):
- ADAMTS3 (ADAM metallopeptidase with thrombospondin type 1 motif 3)
- ADCY4 (adenylate cyclase 4)
- ADGRL4 (adhesion G protein-coupled receptor L4)
- ADRB2 (adrenoceptor beta 2)
- ANGPT4 (angiopoietin 4)
- ANKRD30A (ankyrin repeat domain 30A)
- ARHGAP40 (Rho GTPase activating protein 40)
- ARHGEF15 (Rho guanine nucleotide exchange factor 15)
- BTNL9 (butyrophilin like 9)
- CD300LG (CD300 molecule like family member g)
- CD36 (CD36 molecule (CD36 blood group))
- CLDN5 (claudin 5)
- CST9 (cystatin 9)
- CYYR1 (cysteine and tyrosine rich 1)
- FABP4 (fatty acid binding protein 4)
- FAM124B (family with sequence similarity 124 member B)
- FGF10 (fibroblast growth factor 10)
- GPIHBP1 (glycosylphosphatidylinositol anchored high density lipoprotein binding protein 1)
- GPR146 (G protein-coupled receptor 146)
- GSC (goosecoid homeobox)
- HCAR1 (hydroxycarboxylic acid receptor 1)
- INHBB (inhibin subunit beta B)
- KLHDC7A (kelch domain containing 7A)
- MEOX1 (mesenchyme homeobox 1)
- MMRN2 (multimerin 2)
- MYB (MYB proto-oncogene, transcription factor)
- NLRP13 (NLR family pyrin domain containing 13)
- NLRP8 (NLR family pyrin domain containing 8)
- NOTCH4 (notch receptor 4)
- NPY2R (neuropeptide Y receptor Y2)
- PAPPA2 (pappalysin 2)
- PI15 (peptidase inhibitor 15)
- PPARG (peroxisome proliferator activated receptor gamma)
- PROKR1 (prokineticin receptor 1)
- RAB6C (RAB6C, member RAS oncogene family)
- RAPGEF3 (Rap guanine nucleotide exchange factor 3)
- RBP7 (retinol binding protein 7)
- SCGB2A2 (secretoglobin family 2A member 2)
- SEMA3G (semaphorin 3G)
- SPAAR (small regulatory polypeptide of amino acid response)
- STC2 (stanniocalcin 2)
- TMEM26 (transmembrane protein 26)
- TNN (tenascin N)
- TRPS1 (transcriptional repressor GATA binding 1)
- USHBP1 (USH1 protein network component harmonin binding protein 1)
- VTCN1 (V-set domain containing T cell activation inhibitor 1)

Gene list: Breast - Mammary Tissue Male 50-59
